ZNF628 (zinc finger protein 628)
Homo sapiens, ChEA3 tissue library, all tissues

Content: genes co-expressed with the factor in samples of this tissue

Co-expressed genes (300):
FBRS, LELP1, ACTL7B, GOLGA6L7, TEX44, BOD1L2, UBQLN3, C10orf62, SPEM2, RP11-578F21.4, UBL4B, TBATA, TSSK6, SMCP, RP11-457D20.2, H1-7, RP11-404K5.2, SMKR1, PRR30, RP11-613H2.1, RP11-566K19.5, RNF151, SPATA3, GOLGA6L2, BPIFA3,
C3orf22, TNP1, AC130709.1, PCSK4, DNAJB8, FAM187B, ODF1, TMEM191A, ZNF865, GARIN5B, ZDHHC19, CCDC9, TSKS, TCP11, ACSBG2, PRM2, LMNTD2, SPATA31E1, SF3A2, TSSK2, RP11-100G15.12, SRRM5, CAPZA3, TTLL8, TMCO5B,
CLPB, PGK2, REXO1, GOLGA6L22, SPATA31F1, SCAF1, PRM1, SLC6A10P, KIF2B, TBC1D28, SPACA4, CCDC188, SPPL2C, CCDC185, GARIN1B, GTF2IP20, OXCT2, GARIN3, GOLGA6D, CSNK1G2, OR2H1, CIMAP1D, C20orf173, C20orf141, TPPP2,
STPG3, CFAP144P1, RANGAP1, RP11-104H15.12, SPZ1, ACTRT2, PPP1R2C, CARM1, PRM3, DRICH1, AP2A1, CCDC54, GARIN6, HOMER2P2, C10orf120, FSCB, TPD52L3, ADAM6, TMEM191C, AKAP1, OR11K1P, RP11-727F15.14, OR7E156P, PHF7, PRNT,
TXNDC2, RP11-1379J22.7, HMGB4, GOLGA6L10, FBRSL1, GOLGA6L6, NRARP, NSUN4, FNDC8, RP11-244K5.6, GTSF1L, RP11-360D2.1, SPEM1, HOMER2P1, ACTL7A, IQCF4P, RNF148, GOLGA6L5P, RNF133, SOFU1, ACKR5, TRIM42, MROH5, ZNF646, MS4A14,
RP4-816N1.8, DUSP21, TMEM31, FAM209A, CABS1, SPATA31D1, PPP6R1, SPATA31F2P, SF1, GOLGA6L17P, RP11-798K23.3, RP11-486O13.5, CRISP2, ZNF513, GOLGA8F, SPATA31C2, GOLGA2P6, GOLGA6B, CDK11A, TESK1, RP11-974F13.5, ERF, TBC1D3B, RP11-526D8.7, CTB-134H23.2,
RP11-384K6.6, SPATC1, RP11-483E23.2, RP11-114H24.2, OR7E101P, INTS1, ZMYND15, DNAJC4, GPR137, PPP1R12C, TMEM191B, RP11-848G14.5, TRIM17, SPANXN5, NCLN, RP11-1023L17.2, TBC1D3F, SPATA31D5P, ZSWIM9, SPATA31A5, PRR12, DCAF15, CBY2, PRRC2A, RARA,
CTC-441N14.4, CTA-246H3.8, FAM153A, KLF16, SORBS3, AKT1S1, RPRML, OR7E104P, CALR3, MED25, NPIPB4, LRTM3, SPATA31A1, RTP5, RP11-98J23.1, HLA-F, DBIL5P, SPMAP2, RP11-15B24.3, PRSS37, TEX38, YBX2, CCDC136, FBXW5, TMCO2,
SEPTIN4, TRIM28, C22orf46P, TSSK3, TBC1D3P2, RAVER1, FBXL19, IRF2BP1, GARIN1A, CIC, EVX2, RP11-603B24.2, ETNK2, AF131216.1, TBC1D3G, RP11-266L9.3, GOLGA6L3P, CLASRP, PHF1, CHERP, C16orf78, ANAPC2, MEX3D, SPATA31A3, TEKT5,
ZNF777, ZNF787, NEFHP1, CCDC196, CAPN15, GARIN2, TTC7A, ZNF324B, UBE2U, DCAF1, C21orf140, TBX1, H1-9P, ZNF598, NPIPB6, UBQLNL, RP11-249L12.1, GNB2, U2AF2, FNDC11, MEPCE, TBC1D29P, ELOA2, NT5DC4, TMEM259,
TEX55, EVX1, SOX30, EIF4G1, PELP1, SPANXN1, RAB11FIP5, SETD1A, MTA1, POLRMT, TEX56P, GOLGA8O, STRN4, AKAP4, SPATA31C1, NCOR2, AXDND1, HSFY1P1, HSPA1L, ZBTB47, OXCT2P1, IRGC, GOLGA6C, SLC4A2, SLC2A4RG,
CLUH, MAZ, RP11-91K8.4, ASPDH, SLC25A10, CNOT3, CENPB, ZNF768, KRT33A, MEX3B, RIMBP3, VARS1, UBE2M, PCNX3, RNASEH1P2, DNAJB7, TBC1D26, ATXN2L, SCRIB, VCY, VCY1B, PCYT2, FUNDC2P2, RNF44, MYH7B
